familial febrile seizures 11
Rattus norvegicus, Rat Genome Database disease ontology annotations

A familial febrile seizures that has material basis in homozygous mutation in the CPA6 gene on chromosome 8p13.2.

Identifier: DOID:0111308
Synonyms: familial febrile convulsions 11; FEB11
Parent terms: is a familial febrile seizures
Evidence codes: ISO sequence orthology

Genes annotated directly (1):
- Cpa6 (carboxypeptidase A6): ISO from OMIM; ISO from ClinVar PMID:16199547
